# posterior lateral line neuromast primordium migration

Organism: Danio rerio
Source: FishEnrichr library Phenotype GeneRIF
Set type: genes linked to the term through PubMed papers that mention both

Genes (12):
- canx (calnexin)
- cxcl12a (C-X-C motif chemokine ligand 12a)
- cxcr4b (C-X-C motif chemokine receptor 4b)
- dusp6 (dual specificity phosphatase 6)
- fgf10a (fibroblast growth factor 10a)
- fgf3 (fibroblast growth factor 3)
- hdac1 (histone deacetylase 1)
- lef1 (lymphoid enhancer binding factor 1)
- prnpa (prion protein a (Kanno blood group))
- smad5 (SMAD family member 5)
- snai1b (snail family zinc finger 1b)
- tgfb1a (transforming growth factor, beta 1a)
